Organism: Homo sapiens
Source: Human Protein Atlas (part 2 of 3)

Genes, continued:
- SERPINB3: (tissue enhanced, 828939138.5 Intensity)
- PRKD1: (group enriched, 484163.7 Intensity)
- ZFYVE21: (tissue enriched, 1239699.6 Intensity)
- EMG1: (group enriched, 1668661.6 Intensity)
- MTCL3: (group enriched, 40343885.2 Intensity)
- EMID1: (group enriched, 259414.6 Intensity)
- CHSY1: (group enriched, 5677222.2 Intensity)
- SLC35A3: (group enriched, 17118.5 Intensity)
- TAF3: (group enriched, 490175.2 Intensity)
- MED18: (tissue enhanced, 2892741.4 Intensity)
- ARMC9: (tissue enriched, 3648039.2 Intensity)
- QPCT: (group enriched, 3694130.9 Intensity)
- SLAIN2: (group enriched, 771435.5 Intensity)
- ZNF45: (tissue enriched, 23636.9 Intensity)
- RBL2: (tissue enriched, 3115248.5 Intensity)
- EBNA1BP2: (group enriched, 2400665.7 Intensity)
- FAM3B: (group enriched, 29480463.9 Intensity)
- FUT1: (tissue enriched, 2158429.9 Intensity)
- PIGR: (tissue enhanced, 326752017.3 Intensity)
- CCDC61: (group enriched, 92336.0 Intensity)
- SAE1: (tissue enhanced, 197815728.8 Intensity)
- CLMP: (group enriched, 649822.2 Intensity)
- PDS5A: (tissue enhanced, 6531948.6 Intensity)
- DNAJC2: (tissue enriched, 11233627.4 Intensity)
- CDC73: (tissue enhanced, 6972603.2 Intensity)
- UBTD2: (tissue enriched, 14484063.5 Intensity)
- NFATC4: (tissue enriched, 1863654.4 Intensity)
- CTSV: (tissue enhanced, 33837907.2 Intensity)
- AAGAB: (tissue enhanced, 1052866.0 Intensity)
- IQGAP3: (group enriched, 29207.1 Intensity)
- KRT38: (tissue enriched, 2527487.2 Intensity)
- NEK1: (tissue enriched, 128654461.2 Intensity)
- MICU2: (tissue enriched, 1176333.3 Intensity)
- TOPBP1: (tissue enriched, 8261196.2 Intensity)
- RPS6KA4: (tissue enriched, 14590318.8 Intensity)
- CSF1R: (tissue enriched, 2554923.5 Intensity)
- ITGA2: (tissue enhanced, 19338150.7 Intensity)
- ZNF875: (tissue enriched, 865169.8 Intensity)
- MRPL34: (tissue enhanced, 1880785.3 Intensity)
- SCIN: (group enriched, 71193882.4 Intensity)
- NBEA: (group enriched, 9766988.8 Intensity)
- AFAP1L1: (group enriched, 217539.8 Intensity)
- MRPL24: (group enriched, 10669859.1 Intensity)
- GCSAML: (tissue enriched, 140357.0 Intensity)
- THEM4: (tissue enhanced, 818737.1 Intensity)
- CARTPT: (tissue enriched, 53145758.5 Intensity)
- SEL1L3: (group enriched, 1523256.6 Intensity)
- ARL14EP: (group enriched, 1708637.7 Intensity)
- SLC13A2: (group enriched, 166527.3 Intensity)
- NPRL3: (group enriched, 642794.5 Intensity)
- GREM1: (tissue enriched, 979685.9 Intensity)
- ZNF529: (tissue enriched, 346712.0 Intensity)
- NACC2 (NACC family member 2): (tissue enriched, 431837.8 Intensity)
- MAGED4B: (tissue enhanced, 1232316.5 Intensity)
- SLC25A22: (group enriched, 7143780.2 Intensity)
- MERTK: (group enriched, 1510319.4 Intensity)
- PRMT9: (group enriched, 13644835.9 Intensity)
- ARHGEF18: (group enriched, 20644415.8 Intensity)
- AVIL: (tissue enriched, 20865257.3 Intensity)
- KNOP1: (tissue enriched, 690290.7 Intensity)
- GUCY2C: (tissue enriched, 2256672.6 Intensity)
- MSI1: (group enriched, 207269.7 Intensity)
- PLAT: (tissue enhanced, 1408514.1 Intensity)
- PLEKHF2: (group enriched, 3147790.9 Intensity)
- CLPS: (group enriched, 17071560.4 Intensity)
- GALNT10 (polypeptide N-acetylgalactosaminyltransferase 10): (tissue enhanced, 788416.9 Intensity)
- FAT1: (group enriched, 11163504.3 Intensity)
- CYP2W1: (tissue enriched, 667166.7 Intensity)
- SASH1 (SAM and SH3 domain containing 1): (group enriched, 15186130.1 Intensity)
- PEX1: (group enriched, 1678085.7 Intensity)
- DHTKD1: (group enriched, 28610023.6 Intensity)
- BORA: (tissue enriched, 327549.3 Intensity)
- VCPKMT: (group enriched, 478539.8 Intensity)
- KRT80 (keratin 80): (tissue enhanced, 183619758.2 Intensity)
- PHRF1: (group enriched, 833884.6 Intensity)
- KIF26A: (tissue enriched, 26862.6 Intensity)
- SETD2: (group enriched, 321593.8 Intensity)
- HLA-DMA: (group enriched, 3465056.0 Intensity)
- IGFBP2: (group enriched, 240796.6 Intensity)
- TUFT1: (tissue enhanced, 10808656.3 Intensity)
- NFKBIA: (group enriched, 49150326.7 Intensity)
- OR1L6: (tissue enriched, 681950.7 Intensity)
- SLC51A: (tissue enriched, 225124.3 Intensity)
- MOGAT2: (tissue enriched, 438858.2 Intensity)
- CDC42BPG (CDC42 binding protein kinase gamma): (group enriched, 4158443.7 Intensity)
- PELO: (group enriched, 17126271.5 Intensity)
- YARS2: (group enriched, 7512207.8 Intensity)
- MYL6: (tissue enhanced, 4876021801.8 Intensity)
- ELAPOR1: (group enriched, 17408524.0 Intensity)
- ARFGAP1: (tissue enhanced, 81612948.4 Intensity)
- ATP6AP2: (group enriched, 40172872.7 Intensity)
- PRKD2: (group enriched, 10294665.7 Intensity)
- RER1: (tissue enriched, 18830363.0 Intensity)
- ESF1: (tissue enriched, 521706.2 Intensity)
- ITGA5: (group enriched, 151150951.1 Intensity)
- ELP6: (tissue enhanced, 2489318.6 Intensity)
- DGAT1: (tissue enriched, 2363676.6 Intensity)
- RPF1: (group enriched, 332207.7 Intensity)
- GMDS: (tissue enhanced, 189074348.6 Intensity)
- ADAMTSL3: (group enriched, 197370.0 Intensity)
- MST1R: (group enriched, 3316387.8 Intensity)
- MYLK (myosin light chain kinase): (tissue enhanced, 2289901488.4 Intensity)
- CAMSAP3: (tissue enriched, 35801895.8 Intensity)
- CD151: (group enriched, 2707814.8 Intensity)
- DLEU7: (tissue enriched, 191244.5 Intensity)
- TNFRSF17: (tissue enriched, 71160.0 Intensity)
- AHCTF1: (group enriched, 9710664.3 Intensity)
- GPSM2 (G protein signaling modulator 2): (tissue enriched, 14820.1 Intensity)
- NTMT1: (tissue enhanced, 2131590.9 Intensity)
- SCAF11: (tissue enhanced, 3784553.4 Intensity)
- DSCAML1: (tissue enriched, 230431.8 Intensity)
- KRI1: (tissue enhanced, 648009.6 Intensity)
- OLFM4: (tissue enriched, 120935517.4 Intensity)
- DNAH17: (group enriched, 1269796.1 Intensity)
- TMEM40: (group enriched, 194171.4 Intensity)
- PLVAP: (tissue enriched, 8541951.3 Intensity)
- PECAM1: (group enriched, 25183357.1 Intensity)
- TSEN15: (group enriched, 52024.0 Intensity)
- FABP6: (tissue enriched, 1722455599.3 Intensity)
- MYADM: (tissue enhanced, 99859288.6 Intensity)
- TMPRSS15: (tissue enriched, 69740437.4 Intensity)
- MED30: (group enriched, 821580.0 Intensity)
- KRT82: (group enriched, 1963495.7 Intensity)
- FBXO4: (tissue enhanced, 2214200.4 Intensity)
- HTATIP2: (tissue enhanced, 37457824.2 Intensity)
- SYF2: (group enriched, 320052.6 Intensity)
- POLD2: (tissue enriched, 3137325.0 Intensity)
- IRF9: (tissue enhanced, 1845770.8 Intensity)
- MACC1: (tissue enriched, 263044.1 Intensity)
- FUT3: (tissue enriched, 19006047.1 Intensity)
- SLC35E3 (solute carrier family 35 member E3): (tissue enriched, 1755850.0 Intensity)
- PDCL2: (tissue enriched, 83562.5 Intensity)
- ME2 (malic enzyme 2): (tissue enhanced, 77416594.2 Intensity)
- EXOSC8: (tissue enhanced, 7895131.8 Intensity)
- TTC24: (tissue enriched, 39882.9 Intensity)
- C9orf152: (group enriched, 570281.4 Intensity)
- KAT5 (lysine acetyltransferase 5): (group enriched, 840082.6 Intensity)
- ZWILCH: (group enriched, 270281.8 Intensity)
- NSUN7: (tissue enriched, 27605.6 Intensity)
- PIAS4: (tissue enriched, 9395.7 Intensity)
- RP9: (tissue enriched, 2299599.8 Intensity)
- NCKAP1L (NCK associated protein 1 like): (group enriched, 11575279.3 Intensity)
- MLLT11: (group enriched, 1140611.4 Intensity)
- CMA1: (tissue enhanced, 231502177.7 Intensity)
- MTMR9: (tissue enhanced, 1753731.8 Intensity)
- EDC3: (tissue enhanced, 17648741.4 Intensity)
- RBM12B (RNA binding motif protein 12B): (tissue enhanced, 6662860.7 Intensity)
- C2orf69: (group enriched, 4252949.5 Intensity)
- HLA-F (major histocompatibility complex, class I, F): (tissue enhanced, 5353244.0 Intensity)
- CCDC43: (tissue enhanced, 114232768.3 Intensity)
- POLR2M: (tissue enhanced, 1863518.6 Intensity)
- SLC6A19: (group enriched, 967706.2 Intensity)
- SLC3A1: (group enriched, 8951862.7 Intensity)
- NSUN5: (tissue enhanced, 8559104.2 Intensity)
- SERPINB7: (tissue enhanced, 212960786.9 Intensity)
- TMEM129: (group enriched, 108354.8 Intensity)
- ARHGAP6: (tissue enhanced, 2776809.5 Intensity)
- PCDHGA11 (protocadherin gamma subfamily A, 11): (group enriched, 580127.2 Intensity)
- SLAIN1: (tissue enriched, 1405955.5 Intensity)
- RAB28: (tissue enhanced, 684425.9 Intensity)
- MYO1A (myosin IA): (tissue enriched, 38259930.1 Intensity)
- TMEM87B: (group enriched, 1892298.0 Intensity)
- AIRIM: (group enriched, 285534.1 Intensity)
- SLC30A6: (group enriched, 62099.7 Intensity)
- OR5B2: (tissue enhanced, 884007.2 Intensity)
- SNX30: (tissue enriched, 41903490.1 Intensity)
- PLCB3: (tissue enriched, 52986873.9 Intensity)
- NELFCD: (group enriched, 2701823.0 Intensity)
- ERMAP: (group enriched, 107166.9 Intensity)
- ACSM3: (group enriched, 4770929.1 Intensity)
- SFRP2: (tissue enriched, 6124.2 Intensity)
- KAT7: (tissue enhanced, 2017439.6 Intensity)
- PKP2: (group enriched, 52372474.5 Intensity)
- EPX: (group enriched, 577951346.3 Intensity)
- AKR1B15: (tissue enriched, 1036330.0 Intensity)
- SERPINB2: (tissue enhanced, 29422303.3 Intensity)
- TK1: (group enriched, 14634.4 Intensity)
- RNF207: (tissue enriched, 933201.9 Intensity)
- TRIM45: (tissue enriched, 1045471.7 Intensity)
- GSTM1: (tissue enriched, 1530964.1 Intensity)
- RTF1: (tissue enhanced, 19527278.0 Intensity)
- SNX22: (group enriched, 363471.4 Intensity)
- SLC4A1AP: (tissue enriched, 15463376.9 Intensity)
- ELL3: (tissue enriched, 818747.5 Intensity)
- DTWD1: (tissue enriched, 175265.6 Intensity)
- GCH1: (group enriched, 31381.7 Intensity)
- CLDN3: (group enriched, 7054165.0 Intensity)
- PALD1: (tissue enhanced, 2678809.6 Intensity)
- ZNF189: (group enriched, 182385.0 Intensity)
- RALGPS2: (group enriched, 8584351.3 Intensity)
- CLCN3: (tissue enhanced, 3080479.3 Intensity)
- MPHOSPH10: (group enriched, 3102137.8 Intensity)
- CHST10: (tissue enriched, 86458.1 Intensity)
- MON1A: (tissue enriched, 9844249.7 Intensity)
- GRAMD1B: (tissue enriched, 1682797.6 Intensity)
- ASH1L: (tissue enriched, 256534.3 Intensity)
- COMMD8: (tissue enhanced, 7985742.7 Intensity)
- FGFBP2: (tissue enriched, 124983.0 Intensity)
- EGFL8 (EGF like domain multiple 8): (tissue enriched, 7469.1 Intensity)
- ANKRD27: (tissue enhanced, 1570947.0 Intensity)
- LILRA2: (tissue enriched, 838828.6 Intensity)
- TOP2A: (group enriched, 3678541.3 Intensity)
- CHUK: (tissue enriched, 8816347.2 Intensity)
- CLCNKA: (group enriched, 322253.5 Intensity)
- ARHGEF15: (tissue enriched, 331275.5 Intensity)
- KLHL36: (group enriched, 3029727.4 Intensity)
- RBPMS2: (group enriched, 1942158.8 Intensity)
- GSDMB: (tissue enriched, 3798715.5 Intensity)
- CCDC186: (group enriched, 3642874.6 Intensity)
- FAM171A2: (group enriched, 12677230.1 Intensity)
- IER5: (tissue enriched, 7722146.4 Intensity)
- GPX5: (tissue enriched, 34281474.4 Intensity)
- ASH2L: (tissue enriched, 8633988.5 Intensity)
- NOP9: (tissue enhanced, 8745155.0 Intensity)
- RNF20: (tissue enhanced, 28622594.7 Intensity)
- GTF2E2: (group enriched, 1918651.6 Intensity)
- HDIP1: (tissue enriched, 274089.0 Intensity)
- PLCD3: (group enriched, 6779579.6 Intensity)
- PNPLA5: (tissue enriched, 576549.6 Intensity)
- TRIO: (group enriched, 3997349.8 Intensity)
- INTS5: (group enriched, 1982312.0 Intensity)
- ENDOU: (tissue enriched, 49818549.7 Intensity)
- KIF22 (kinesin family member 22): (tissue enriched, 1258942.9 Intensity)
- JAKMIP3: (group enriched, 1432738.6 Intensity)
- LAT2: (group enriched, 1940388.8 Intensity)
- TRPC4: (tissue enriched, 1004378.3 Intensity)
- CREBZF: (tissue enriched, 866511.0 Intensity)
- FABP2: (tissue enriched, 122819433.9 Intensity)
- NFAT5: (tissue enriched, 374919.9 Intensity)
- DNAH7: (group enriched, 1568783.8 Intensity)
- SGCD: (group enriched, 21151379.7 Intensity)
- ZNF395: (tissue enriched, 20489.9 Intensity)
- ITM2C: (group enriched, 1652643.1 Intensity)
- RBKS: (group enriched, 17628659.8 Intensity)
- DOCK7: (tissue enhanced, 24816258.0 Intensity)
- CNGA2: (tissue enriched, 1824669.4 Intensity)
- KRT20: (group enriched, 213415682.7 Intensity)
- FOXRED1 (FAD dependent oxidoreductase domain containing 1): (tissue enhanced, 1227894.8 Intensity)
- FAM241A: (group enriched, 1179832.7 Intensity)
- PLAAT4: (tissue enriched, 9904.7 Intensity)
- R3HCC1L: (group enriched, 971205.1 Intensity)
- PLEK2 (pleckstrin 2): (group enriched, 5637.9 Intensity)
- TULP1: (tissue enriched, 418185.8 Intensity)
- COX7A2L: (group enriched, 8118903.2 Intensity)
- GTPBP10: (group enriched, 5818996.4 Intensity)
- YY1: (tissue enriched, 7072998.0 Intensity)
- SMCHD1: (tissue enhanced, 25395038.0 Intensity)
- RRP1 (ribosomal RNA processing 1): (group enriched, 7982452.1 Intensity)
- FCRLA: (group enriched, 260840.9 Intensity)
- OAS1: (group enriched, 2480984.0 Intensity)
- MGAM: (group enriched, 62682444.9 Intensity)
- RIOX2: (tissue enhanced, 1997151.2 Intensity)
- COLEC11: (group enriched, 1767219.4 Intensity)
- HCK: (group enriched, 13242435.6 Intensity)
- RHOBTB2 (Rho related BTB domain containing 2): (tissue enriched, 270899.7 Intensity)
- CDHR5: (group enriched, 9574908.0 Intensity)
- DCK: (group enriched, 3677387.1 Intensity)
- CALML4: (group enriched, 1642850.8 Intensity)
- AP1S3 (adaptor related protein complex 1 subunit sigma 3): (group enriched, 94259.4 Intensity)
- UPF3B: (group enriched, 39933338.3 Intensity)
- ARHGAP21: (tissue enhanced, 4657296.8 Intensity)
- CMYA5 (cardiomyopathy associated 5): (group enriched, 179182253.8 Intensity)
- TNIK: (group enriched, 2565491.4 Intensity)
- NUDT12: (group enriched, 14819110.8 Intensity)
- XIAP: (tissue enhanced, 5807671.5 Intensity)
- IL36G (interleukin 36 gamma): (tissue enhanced, 134470911.7 Intensity)
- SLC67A1: (tissue enhanced, 348276.5 Intensity)
- POLA2: (group enriched, 283615.0 Intensity)
- EFCAB14: (group enriched, 2801239.9 Intensity)
- ZSCAN21 (zinc finger and SCAN domain containing 21): (tissue enriched, 275423.3 Intensity)
- IGKV2D-30: (tissue enhanced, 609629.3 Intensity)
- FRK: (tissue enhanced, 3203056.7 Intensity)
- ZFP91: (group enriched, 4600725.3 Intensity)
- POLA1: (group enriched, 1489164.6 Intensity)
- REG4: (tissue enriched, 13573415.6 Intensity)
- TRAF2: (group enriched, 2874389.0 Intensity)
- PDILT: (tissue enriched, 803855.1 Intensity)
- IHH (Indian hedgehog signaling molecule): (tissue enriched, 370546.4 Intensity)
- MAP4K3: (tissue enriched, 9895559.3 Intensity)
- ALG9: (group enriched, 2039590.3 Intensity)
- PEPD: (group enriched, 260437145.3 Intensity)
- KDELR3: (group enriched, 294853.8 Intensity)
- PIGN: (group enriched, 1479146.5 Intensity)
- EMC4: (tissue enriched, 213883827.0 Intensity)
- STARD9: (group enriched, 8986112.8 Intensity)
- RHAG: (group enriched, 427637.7 Intensity)
- NTS: (group enriched, 211104.3 Intensity)
- PCDHGC3: (group enriched, 14329010.4 Intensity)
- ALDH18A1: (group enriched, 63890118.3 Intensity)
- LTV1: (group enriched, 7937782.9 Intensity)
- TTC28: (group enriched, 687706.9 Intensity)
- RCHY1: (group enriched, 213677.5 Intensity)
- RNF25: (group enriched, 258682.7 Intensity)
- SMCR8: (group enriched, 1666655.4 Intensity)
- SLC27A5 (solute carrier family 27 member 5): (group enriched, 35729409.3 Intensity)
- NAF1: (tissue enhanced, 261054.3 Intensity)
- MMP2: (tissue enhanced, 12178792.8 Intensity)
- CHML: (group enriched, 2516498.4 Intensity)
- PLPP2: (tissue enhanced, 112938.4 Intensity)
- SLC27A4: (tissue enhanced, 14868161.7 Intensity)
- RGS14: (group enriched, 1313003.9 Intensity)
- DAB1: (tissue enriched, 13701.3 Intensity)
- URB1: (group enriched, 4721876.2 Intensity)
- DHX16: (tissue enhanced, 4529186.2 Intensity)
- SLC35B2: (group enriched, 2963175.9 Intensity)
- SEMG1: (tissue enhanced, 1441899910.5 Intensity)
- GIP: (tissue enriched, 15260203.1 Intensity)
- SMAD2: (tissue enhanced, 53644951.8 Intensity)
- STON2: (group enriched, 5535448.1 Intensity)
- NRIP1 (nuclear receptor interacting protein 1): (group enriched, 7878.3 Intensity)
- GINS4: (group enriched, 175814.9 Intensity)
- GRHL1: (tissue enriched, 33402.9 Intensity)
- C18orf63: (group enriched, 41262.0 Intensity)
- CASP4: (group enriched, 1506444.3 Intensity)
- MUC4: (tissue enriched, 354648.7 Intensity)
- ELMO2: (tissue enhanced, 7638018.9 Intensity)
- MYO7B: (group enriched, 1964523.9 Intensity)
- NOTUM (notum, palmitoleoyl-protein carboxylesterase): (tissue enriched, 275707.8 Intensity)
- GRK3: (tissue enriched, 9427837.7 Intensity)
- ADAMTS2: (tissue enriched, 1038624.1 Intensity)
- SAMD4B (sterile alpha motif domain containing 4B): (group enriched, 1146631.7 Intensity)
- SLC9A3: (group enriched, 5009.1 Intensity)
- ACP3: (tissue enhanced, 64085975.6 Intensity)
- UGT1A10: (tissue enriched, 1551897.3 Intensity)
- TRAV16: (tissue enriched, 1067441.6 Intensity)
- ELP4: (tissue enhanced, 3370015.8 Intensity)
- CD180: (group enriched, 896475.5 Intensity)
- WDR73: (group enriched, 1095714.0 Intensity)
- ZBTB11: (tissue enriched, 24609.6 Intensity)
- AUTS2: (group enriched, 230143.7 Intensity)
- XPO6 (exportin 6): (tissue enriched, 2202526.0 Intensity)
- PRIM1: (group enriched, 659803.1 Intensity)
- GABPA: (tissue enriched, 25382393.8 Intensity)
- THBS3: (tissue enhanced, 5094608.0 Intensity)
- SCOC: (tissue enriched, 4562005.3 Intensity)
- SLC15A1: (tissue enriched, 571437.7 Intensity)
- LRCH1: (tissue enriched, 26205190.7 Intensity)
- RNF31: (tissue enhanced, 16894171.3 Intensity)
- SEMG2: (tissue enhanced, 792181936.6 Intensity)
- TRRAP: (tissue enriched, 11356191.3 Intensity)
- OSBPL7: (group enriched, 419725.3 Intensity)
- CTDSP1: (tissue enhanced, 1211839.8 Intensity)
- IGF2BP1: (tissue enriched, 342089.3 Intensity)
- GAB1: (group enriched, 7774304.7 Intensity)
- CGNL1: (tissue enhanced, 24718023.2 Intensity)
- GNPAT: (group enriched, 1150593.2 Intensity)
- TSLIG3A: (tissue enhanced, 8472940.1 Intensity)
- CD207: (group enriched, 568915.2 Intensity)
- SBK3: (tissue enriched, 140112.1 Intensity)
- MORC3 (MORC family CW-type zinc finger 3): (tissue enhanced, 9237968.9 Intensity)
- C17orf58: (group enriched, 442199.9 Intensity)
- GINM1: (tissue enhanced, 3446842.2 Intensity)
- ORC4: (tissue enriched, 1536135.7 Intensity)
- PENK: (group enriched, 32202816.4 Intensity)
- INTS9: (tissue enriched, 1706029.6 Intensity)
- ENTPD8: (group enriched, 342941.7 Intensity)
- FBN2: (tissue enhanced, 31795125.6 Intensity)
- HSPA6: (tissue enhanced, 37265756.4 Intensity)
- FBXL15: (tissue enriched, 12167811.2 Intensity)
- CHAD: (tissue enhanced, 20362351.1 Intensity)
- CORO7: (group enriched, 32841358.9 Intensity)
- EHBP1: (tissue enriched, 56836078.1 Intensity)
- ADGRL1: (group enriched, 13700396.4 Intensity)
- RRP1B: (group enriched, 2101944.3 Intensity)
- MRPS33: (tissue enriched, 17021991.2 Intensity)
- MISP: (group enriched, 879785.6 Intensity)
- TOP3B: (group enriched, 656810.9 Intensity)
- ABCC5: (group enriched, 157551.1 Intensity)
- CES3: (group enriched, 918301.5 Intensity)
- POTEF: (group enriched, 1080235808.9 Intensity)
- OAT: (tissue enriched, 184351443.4 Intensity)
- PRSS36: (tissue enriched, 199341.0 Intensity)
- DSC3: (group enriched, 345366918.6 Intensity)
- CNPY4: (group enriched, 3870369.9 Intensity)
- HAUS4: (group enriched, 486650.8 Intensity)
- KCTD3: (group enriched, 272301.7 Intensity)
- KCNMA1: (tissue enhanced, 1190631.1 Intensity)
- MRPL37: (tissue enhanced, 5962069.5 Intensity)
- MED19 (mediator complex subunit 19): (tissue enriched, 18940.7 Intensity)
- HELB: (tissue enhanced, 5924449.0 Intensity)
- MTTP: (group enriched, 148622559.3 Intensity)
- ZG16: (tissue enriched, 141466553.0 Intensity)
- LTBP2: (group enriched, 136107269.5 Intensity)
- GRK5: (group enriched, 1825786.7 Intensity)
- TAX1BP1: (tissue enriched, 20346497.3 Intensity)
- RBM33: (tissue enriched, 551564.5 Intensity)
- CNGA4: (group enriched, 39539.9 Intensity)
- CTSK: (group enriched, 286200.6 Intensity)
- ZNF2: (tissue enriched, 531631.6 Intensity)
- ST14: (group enriched, 12819303.6 Intensity)
- NADK: (tissue enhanced, 5380250.0 Intensity)
- CYLD: (tissue enhanced, 9463020.4 Intensity)
- IRF8: (tissue enriched, 18528190.6 Intensity)
- GALE: (group enriched, 28027358.0 Intensity)
- CAPN6: (group enriched, 2511699.9 Intensity)
- GIMD1: (tissue enriched, 343412.6 Intensity)
- LARGE2: (tissue enriched, 6680.4 Intensity)
- UGT2A3 (UDP glucuronosyltransferase family 2 member A3): (tissue enriched, 28342105.7 Intensity)
- PRKG2: (group enriched, 10658990.7 Intensity)
- EVL: (group enriched, 116528201.0 Intensity)
- PATL2 (PAT1 homolog 2): (tissue enriched, 14798.1 Intensity)
- DGKG: (group enriched, 786900.2 Intensity)
- UPP1: (group enriched, 2419377.8 Intensity)
- DUSP11: (group enriched, 2325960.5 Intensity)
- RBM6: (group enriched, 32710829.8 Intensity)
- KIF17 (kinesin family member 17): (group enriched, 22494.8 Intensity)
- REG3A: (tissue enriched, 45196718.2 Intensity)
- CHST14: (group enriched, 29125957.7 Intensity)
- DAPK3: (group enriched, 2270434.5 Intensity)
- FHIP2A: (tissue enhanced, 2513340.1 Intensity)
- MED20: (group enriched, 399762.6 Intensity)
- AP5B1: (group enriched, 741953.8 Intensity)
- TANGO6: (group enriched, 790176.9 Intensity)
- GALNT12: (group enriched, 14720908.5 Intensity)
- SHPRH: (group enriched, 891823.7 Intensity)
- MTR: (group enriched, 14683924.3 Intensity)
- GCNT1: (tissue enriched, 10145843.3 Intensity)
- ZNF227: (tissue enriched, 335589.9 Intensity)
- BCLAF3: (tissue enriched, 6402.8 Intensity)
- GFM2: (tissue enriched, 29804235.1 Intensity)
- TENT4B: (tissue enriched, 61826.9 Intensity)
- SMG6: (tissue enhanced, 2676393.1 Intensity)
- KRT78: (tissue enhanced, 194389484.5 Intensity)
- GFRA1: (tissue enhanced, 20165205.7 Intensity)
- IKZF3: (group enriched, 3838329.4 Intensity)
- LRRC28: (group enriched, 1912.5 Intensity)
- MIX23: (group enriched, 44381550.1 Intensity)
- KRT27: (group enriched, 2637998.2 Intensity)
- ATP8B2: (tissue enriched, 506659.9 Intensity)
- FUT2: (group enriched, 1702816.7 Intensity)
- DCD: (tissue enhanced, 10903235831.4 Intensity)
- SUV39H1: (tissue enriched, 313721.0 Intensity)
- DEPDC7: (tissue enriched, 6960.0 Intensity)
- USP12: (group enriched, 213469.7 Intensity)
- ST6GALNAC1: (group enriched, 2262583.9 Intensity)
- ATP23: (tissue enriched, 138920.2 Intensity)
- IL7R: (tissue enriched, 34842.2 Intensity)
- ASCC1: (group enriched, 2130733.4 Intensity)
- AFAP1: (group enriched, 6510129.0 Intensity)
- PROZ (protein Z, vitamin K dependent plasma glycoprotein): (tissue enhanced, 1750940.3 Intensity)
- SLIT2: (group enriched, 846845.4 Intensity)
- DHRSX (dehydrogenase/reductase X-linked): (tissue enriched, 1002005.2 Intensity)
- ACOT11: (tissue enhanced, 10397973.9 Intensity)
- POLR3A: (group enriched, 10017418.0 Intensity)
- AGR3: (group enriched, 21290337.2 Intensity)
- GFPT1: (tissue enhanced, 149175280.2 Intensity)
- LRRC9: (tissue enriched, 214960410.4 Intensity)
- PGS1: (group enriched, 1610777.8 Intensity)
- LMOD2: (group enriched, 191557306.8 Intensity)
- LHFPL4: (group enriched, 11598800.0 Intensity)
- HASPIN: (tissue enriched, 1387.8 Intensity)
- PGAP1: (group enriched, 133527.1 Intensity)
- CPB2: (group enriched, 109546003.2 Intensity)
- RIGI: (group enriched, 15034707.3 Intensity)
- ZNF148: (tissue enhanced, 1181578.1 Intensity)
- DHX37: (group enriched, 5321439.8 Intensity)
- TMEM176B: (group enriched, 1362552.8 Intensity)
- SERPINB13: (tissue enhanced, 67626188.8 Intensity)
- SERPINE2: (tissue enhanced, 21614982.8 Intensity)
- DYNC2H1: (group enriched, 60266.8 Intensity)
- CELSR3: (group enriched, 198859.4 Intensity)
- ZP1: (tissue enriched, 4847.8 Intensity)
- SLC1A1 (solute carrier family 1 member 1): (tissue enriched, 747017.6 Intensity)
- MAGED4: (tissue enhanced, 1232316.5 Intensity)
- HHLA2: (tissue enriched, 5339313.2 Intensity)
- SLC43A2: (group enriched, 5660406.2 Intensity)
- PLEKHS1 (pleckstrin homology domain containing S1): (group enriched, 7570.5 Intensity)
- ARID1A (AT-rich interaction domain 1A): (group enriched, 16718049.7 Intensity)
- BACE2: (group enriched, 453488.0 Intensity)
- CHPF2: (group enriched, 3510846.9 Intensity)
- IGF2BP2: (tissue enhanced, 7636592.3 Intensity)
- RNPEPL1: (tissue enriched, 364385.0 Intensity)
- SYNE1 (spectrin repeat containing nuclear envelope protein 1): (group enriched, 203520394.6 Intensity)
- PRB3: (tissue enhanced, 35881128.1 Intensity)
- AQP5: (group enriched, 8462456.5 Intensity)
- ZRANB2: (tissue enhanced, 5597093.9 Intensity)
- BICD1: (group enriched, 2126500.0 Intensity)
- TAMM41: (group enriched, 599304.9 Intensity)
- SYNM: (group enriched, 2465221362.4 Intensity)
- CWF19L1: (tissue enhanced, 3196297.6 Intensity)
- HMCN1: (group enriched, 114667667.9 Intensity)
- LRRC14: (group enriched, 517799.8 Intensity)
- TMIE: (tissue enriched, 64118.5 Intensity)
- SULT6B1: (tissue enriched, 6116480.0 Intensity)
- MTO1: (tissue enriched, 990172.3 Intensity)
- CCDC18: (tissue enhanced, 2658902.5 Intensity)
- ZW10: (tissue enriched, 19609720.5 Intensity)
- TBC1D2: (group enriched, 1569386.3 Intensity)
- DDX24: (group enriched, 4737821.5 Intensity)
- CNGB1: (tissue enriched, 179335.6 Intensity)
- TRAPPC13: (group enriched, 43734667.7 Intensity)
- GRK2 (G protein-coupled receptor kinase 2): (group enriched, 5310158.1 Intensity)
- ITPRIP: (tissue enhanced, 1594038.2 Intensity)
- ZNF24: (group enriched, 816835.2 Intensity)
- APOBEC3D: (group enriched, 377365.7 Intensity)
- GTF2E1 (general transcription factor IIE subunit 1): (group enriched, 489546.7 Intensity)
- GGA2: (group enriched, 30447547.2 Intensity)
- TAC3: (tissue enriched, 1055750.2 Intensity)
- EIF3J: (tissue enriched, 51238213.6 Intensity)
- CKMT1A: (group enriched, 507425620.5 Intensity)
- CLCN2: (group enriched, 545171.2 Intensity)
- DNTTIP1 (deoxynucleotidyltransferase terminal interacting protein 1): (group enriched, 5907355.1 Intensity)
- MED23: (tissue enhanced, 2332056.4 Intensity)
- PCDHB13: (tissue enriched, 63977.2 Intensity)
- MGAT5: (tissue enriched, 1705405.0 Intensity)
- SNX7: (group enriched, 2314952.3 Intensity)
- EXOSC1: (group enriched, 281615.7 Intensity)
- MAPK7 (mitogen-activated protein kinase 7): (group enriched, 33097072.7 Intensity)
- DSG2: (group enriched, 48134391.3 Intensity)
- PALLD: (tissue enhanced, 299249962.1 Intensity)
- THOC6: (tissue enriched, 27183969.4 Intensity)
- CHD8 (chromodomain helicase DNA binding protein 8): (tissue enhanced, 58020.3 Intensity)
- MTX1: (tissue enriched, 29653995.4 Intensity)
- DOCK2: (group enriched, 120635939.8 Intensity)
- CALB2: (group enriched, 42807481.9 Intensity)
- RNF220 (ring finger protein 220): (group enriched, 738736.8 Intensity)
- DMAP1: (tissue enhanced, 1586095.3 Intensity)
- ZDHHC20: (group enriched, 200137.6 Intensity)
- STARD4: (tissue enriched, 11549.3 Intensity)
- HNF4A: (group enriched, 707086.8 Intensity)
- KCTD5 (potassium channel tetramerization domain containing 5): (tissue enhanced, 126841.3 Intensity)
- VWA5A: (tissue enhanced, 31200509.7 Intensity)
- FKTN: (tissue enriched, 72417.9 Intensity)
- FAM90A20: (tissue enriched, 19201.6 Intensity)
- HKDC1: (group enriched, 6843622.0 Intensity)
- PERP: (group enriched, 5389298.1 Intensity)
- LIMK1: (group enriched, 5665146.7 Intensity)
- STAP2: (group enriched, 637716.9 Intensity)
- KRT86: (group enriched, 30537213.5 Intensity)
- DNASE1L1: (tissue enriched, 4558009.6 Intensity)
- SEZ6L2: (group enriched, 1952790.5 Intensity)
- PRDM8: (tissue enriched, 17992.9 Intensity)
- PIGT: (tissue enhanced, 5975117.5 Intensity)
- SIMC1: (tissue enriched, 112922.3 Intensity)
- NLRP6 (NLR family pyrin domain containing 6): (tissue enriched, 4169477.5 Intensity)
- ERN2: (tissue enriched, 3082012.9 Intensity)
- STRIP1: (tissue enhanced, 9058393.3 Intensity)
- CDH15: (group enriched, 582447.3 Intensity)
- PPIL2: (group enriched, 5710125.0 Intensity)
- ZG16B: (group enriched, 194115187.5 Intensity)
- GGA1: (tissue enhanced, 9082040.9 Intensity)
- GRB7: (tissue enhanced, 985992.9 Intensity)
- LRRC41: (group enriched, 273036.4 Intensity)
- CHLSN: (tissue enhanced, 8139200.3 Intensity)
- CDK6 (cyclin dependent kinase 6): (tissue enhanced, 5387124.2 Intensity)
- ABCC6: (tissue enhanced, 1391547.0 Intensity)
- IGSF3: (group enriched, 15718779.4 Intensity)
- SDK2: (group enriched, 17414562.6 Intensity)
- ATP13A4: (group enriched, 169038.8 Intensity)
- RALGAPA2: (tissue enriched, 11702144.2 Intensity)
- ITGB8: (group enriched, 8542963.4 Intensity)
- RIN3: (tissue enhanced, 7947876.3 Intensity)
- SLC4A2: (tissue enriched, 34417999.7 Intensity)
- RCL1: (tissue enhanced, 1328088.4 Intensity)

Gene class: Elevated expression in intestine (tissue (protein))
